Organism: Homo sapiens
Source: Enrichr library DSigDB
Set type: genes related to a drug: targets, kinase assay hits, perturbation signatures and literature links
Resource: http://tanlab.ucdenver.edu/DSigDB/DSigDBv1.0/

Genes (21):
SLCO1B1, TDP1, ABCC5, CYP1A1, ABCB1, ABCC1, ABCG2, GSTP1, NR3C1, ABCB11, ESR1, AHR, ABCA8, GCLC, AR, ABCC2, ABCC4, FASLG, CYSLTR2, CYSLTR1, ABCC3

Gene list: VERLUKAST CTD 00002469
